# LPA receptor mediated events

Organism: Mus musculus
Source: NCI-Nature Pathway Interaction Database, Enrichment Map gene sets
Note: members projected from human orthologs

Genes (62):
Adcy1 Adcy2 Adcy3 Adcy4 Adcy5 Adcy6 Adcy7 Adcy8 Adcy9 Adra1b Akt1 Arhgef1 Bcar1 Casp3 Crk Egfr Fos Gab1 Gna11 Gna12 Gna13 Gna14 Gna15 Gnai1 Gnai2
Gnai3 Gnao1 Gnaq Gnaz Gnb1 Gng2 Gsk3b Hbegf Hras Jun Lpar1 Lpar2 Lpar3 Lpar4 Lyn Mmp2 Mmp9 Nfkb1 Nfkbia Nherf2 Pik3cb Pik3r1 Plcb3 Plcg1 Pld2
Prkcd Prkce Prkd1 Ptk2 Ptk2b Pxn Rac1 Rela Rhoa Src Tiam1 Trip6
